# DNA ligase IV deficiency

Organism: Homo sapiens
Source: Alliance of Genome Resources disease annotations
Evidence codes: IAGP association of genotype and phenotype; IEA electronic annotation

A combined T cell and B cell immunodeficiency that has material basis in a mutation in the LIG4 gene, a DNA ligase, encoding a protein essential for V(D)J recombination and DNA double-strand break (DSB) repair through nonhomologous end joining (NHEJ). Patients present with immunodeficiency and developmental and growth delay.

Associated genes (1):
- LIG4 (DNA ligase 4): implicated, IAGP PMID:27063650; IAGP | implicated via orthology, IEA based on Lig4 (Mmu)

Identifier: DOID:0060021
Synonyms: DNA Ligase IV Syndrome; LIG4-related disorder; LIG4-related disorders; LIG4 Syndrome
Parent terms: is a autosomal recessive disease; is a combined T cell and B cell immunodeficiency; is a Growth Disorders; is a Craniofacial Abnormalities
